negative regulation of insulin receptor signaling pathway (GO:0046627)
Drosophila melanogaster, FlyEnrichr library GO Biological Process 2018

Set type: genes annotated to a Gene Ontology biological process

Genes (22):
- Pten (Phosphatase and tensin homolog)
- HDAC4 (Histone deacetylase 4)
- slmb (supernumerary limbs)
- SkpA (SKP1-related A)
- sgg (shaggy)
- mts (microtubule star)
- Sdr (Secreted decoy of InR)
- Tsc1 (Tsc1)
- wrd (well-rounded)
- Pp2A-29B (Protein phosphatase 2A at 29B)
- STUB1 (STIP1 homology and U-box containing protein 1)
- srl (spargel)
- Cul1 (Cullin 1)
- Roc1a (Regulator of cullins 1a)
- Ptp61F (Protein tyrosine phosphatase 61F)
- gig (gigas)
- wdb (widerborst)
- ImpL2 (Ecdysone-inducible gene L2)
- trbl (tribbles)
- Fmr1 (Fragile X messenger ribonucleoprotein 1)
- foxo (forkhead box, sub-group O)
- dock (dreadlocks)
